Organism: Homo sapiens
Source: Harmonizome dataset PFOCR Pathway Figure Associations 2024
Set type: pathway
Association: protein-pathway associations extracted from figures in published literature
Measurement: association by literature curation

Genes (7):
ATF2 ELK1 NRAS RAC1 RHO RHOA SRF

Set: PMC102186__F9
Ras-mediated signaling pathways (Pathway Figure Optical Character Recognition, )
Study: PMC102186
Link: https://pfocr.wikipathways.org/figures/PMC102186__F9.html
